Organism: Dictyostelium discoideum
Source: Gene Ontology annotations
Aspect: molecular function
Evidence codes: IBA biological aspect of ancestor; IEA electronic annotation

Genes annotated directly (1):
- rbsk (ATP:D-ribose 5-phosphotransferase): enables, IEA; IBA

GO term: ribokinase activity
Catalysis of the reaction: ATP + D-ribose = ADP + D-ribose 5-phosphate.
Identifier: GO:0004747
Parent terms: is a phosphotransferase activity, alcohol group as acceptor; is a carbohydrate kinase activity
